Autoimmune hepatitis
Homo sapiens, DisGeNET, all sources

UMLS: C4721555
Class: Disease or Syndrome

Score 0.1 to 0.3 (4):
CYP2D6 HLA-DRB1 TNF RBM45

Score below 0.1, mostly text-mined (186):
CTLA4, GPT, SEPSECS, AMELX, IL10, IL2RA, ISG20, FOXP3, PSC, AIRE, HLA-DPB1, IFNG, IL4, VDR, ACTB, HLA-A, IL2, PDCD1, TPMT, ENAM, FTCD, CD28, CYP1A2, HLA-DOA, HLA-DQB1,
HLA-DRB3, HLA-DRB4, IL1B, IL6, IL17A, LGALS3BP, PTPN22, HPGDS, LOC107987479, ALB, FAS, CYP2D7, DLAT, FH, GATA3, GEM, GSTT1, HLA-C, IFNB1, IL1RN, IL5, CXCR1, CXCL10, KIR3DL1, LGALS9,
MIF, TRIM21, PPIG, SH2B3, CD274, TBX21, RETN, HAMP, HAVCR2, MLKL, MIR223, ACTA1, ADA, FASLG, ARSA, ASPH, C4A, CASP1, CD1D, MS4A1, CD40LG, CD74, CHRNA4, CCR3, CCR7,
ABCC2, CRP, CYP2B6, CYP2C19, CYP2C9, CYP2E1, CYP3A4, DCK, DNASE1, ATN1, FBL, FANCC, GABPA, GATA2, GCG, GLI2, GPR39, NR3C1, GSTM1, GSTM2, HK1, HLA-B, HRAS, HSPD1, IFNA1,
IFNA2, IFNA13, IL1A, IL4R, IL7R, CXCL8, IL13, IDO1, INS, INPP5D, KIR2DS1, CD200, NFE2L2, OCA2, PDC, PTPRC, RORC, RPS20, S100A1, S100B, CXCL12, SLC2A3, STAT4, STXBP2, MAP3K7,
TRBV20OR9-2, TG, TGFB1, TLR2, TLR3, TNFAIP3, TPO, NR2C2, TRAF6, TSHR, UMOD, YY1, CDR3, OGT, TNFRSF14, MSC, ABCC4, TNIP1, FGL2, BTG3, RIPK3, KLRK1, MPRIP, SMUG1, SLC17A5,
IL37, IL17C, CARD10, ICOS, NOX4, IL22, GOLM1, KRT20, NUDT15, RNPC3, WDR11, MYDGF, KLHL1, IL21, KLHL12, HHIP, IL25, TIPE2, PDCD1LG2, JAM3, IL33, NLRP3, FCRL3, IL17RE, SLCO6A1,
KLF14, IL34, PGAM5, GSTK1, C6orf120, MIR143, MIR155, TEC, SYCE1L, CD24, KLRC4-KLRK1
